Gene list: TDGF1
Species: Homo sapiens
Database: Enrichr library BioPlex 2017
Set type: proteins that physically interact with the named protein or belong to its complex
Resource: http://bioplex.hms.harvard.edu/

Genes (19):
- AIP (AHR interacting HSP90 co-chaperone)
- ARMC8 (armadillo repeat containing 8)
- GALNS (galactosamine (N-acetyl)-6-sulfatase)
- GALNT18 (polypeptide N-acetylgalactosaminyltransferase 18)
- GDF11 (growth differentiation factor 11)
- GID4 (GID complex subunit 4 homolog)
- GID8 (GID complex subunit 8 homolog)
- IL18 (interleukin 18)
- LOC100507680
- LRFN3 (leucine rich repeat and fibronectin type III domain containing 3)
- MAEA (macrophage erythroblast attacher, E3 ubiquitin ligase)
- MKLN1 (muskelin 1)
- MYCBP2 (MYC binding protein 2)
- RANBP10 (RAN binding protein 10)
- RMND5A (required for meiotic nuclear division 5 homolog A)
- RMND5B (required for meiotic nuclear division 5 homolog B)
- SIL1 (SIL1 nucleotide exchange factor)
- WDR26 (WD repeat domain 26)
- ZMYND19 (zinc finger MYND-type containing 19)
